Organism: Candida tropicalis MYA-3404
Source: Gene Ontology annotations
Aspect: molecular function
Evidence codes: IEA electronic annotation

Genes annotated directly (2):
- PIR1 (beta-1,3-glucan linked protein): enables, IEA
- RBR2 (putative lipase): enables, IEA

GO term: structural constituent of cell wall
The action of a molecule that contributes to the structural integrity of a cell wall.
Identifier: GO:0005199
Parent terms: is a structural molecule activity
